Organism: Drosophila melanogaster
Source: Alliance of Genome Resources disease annotations
Evidence codes: IEA electronic annotation

Associated genes (53):
- ATPsynCF6 (ATP synthase, coupling factor 6): marker via orthology, IEA based on ATP5PF (Hsa)
- ATPsynCF6L (ATP synthase, coupling factor 6-like): marker via orthology, IEA based on ATP5PF (Hsa)
- btl (breathless): marker via orthology, IEA based on Fgfr2 (Rno)
- Cat (Catalase): implicated via orthology, IEA based on CAT (Hsa)
- CatB (Catalase B): implicated via orthology, IEA based on CAT (Hsa)
- Cdk7 (Cyclin-dependent kinase 7): implicated via orthology, IEA based on KIN28 (Sce)
- CG31183 (uncharacterized protein): implicated via orthology, IEA based on NPR2 (Hsa)
- CG31661 (uncharacterized protein): implicated via orthology, IEA based on REN (Hsa)
- CG31926 (uncharacterized protein): implicated via orthology, IEA based on REN (Hsa)
- CG31928 (uncharacterized protein): implicated via orthology, IEA based on REN (Hsa)
- CG3216 (uncharacterized protein): implicated via orthology, IEA based on NPR2 (Hsa)
- CG32264 (uncharacterized protein): implicated via orthology, IEA based on PHACTR1 (Hsa)
- Cyp6a13 (Cytochrome P450 6a13): implicated via orthology, IEA based on CYP3A5 (Hsa)
- Cyp6a14 (Cytochrome P450 6a14): implicated via orthology, IEA based on CYP3A5 (Hsa)
- Cyp6a16 (Cytochrome P450 6a16): implicated via orthology, IEA based on CYP3A5 (Hsa)
- Cyp6a17 (Cytochrome P450 6a17): implicated via orthology, IEA based on CYP3A5 (Hsa)
- Cyp6a18 (Cytochrome P450 6a18): implicated via orthology, IEA based on CYP3A5 (Hsa)
- Cyp6a19 (Cytochrome P450 6a19): implicated via orthology, IEA based on CYP3A5 (Hsa)
- Cyp6a20 (Cytochrome P450 6a20): implicated via orthology, IEA based on CYP3A5 (Hsa)
- Cyp6a23 (Cytochrome P450 6a23): implicated via orthology, IEA based on CYP3A5 (Hsa)
- Cyp6a8 (Cytochrome P450 6a8): implicated via orthology, IEA based on CYP3A5 (Hsa)
- Cyp6a9 (Cytochrome P450 6a9): implicated via orthology, IEA based on CYP3A5 (Hsa)
- Cyp6d2 (Cytochrome P450 6d2): implicated via orthology, IEA based on CYP3A5 (Hsa)
- Cyp6d4 (Cytochrome P450 6d4): implicated via orthology, IEA based on CYP3A5 (Hsa)
- Cyp6g1 (Cytochrome P450 6g1): implicated via orthology, IEA based on CYP3A5 (Hsa)
- Cyp6g2 (Cytochrome P450 6g2): implicated via orthology, IEA based on CYP3A5 (Hsa)
- Cyp6v1 (Cytochrome P450 6v1): implicated via orthology, IEA based on CYP3A5 (Hsa)
- Cyp6w1 (Cytochrome P450 6w1): implicated via orthology, IEA based on CYP3A5 (Hsa)
- Cyp9b1 (Cytochrome P450 9b1): implicated via orthology, IEA based on CYP3A5 (Hsa)
- Cyp9b2 (Cytochrome P450 9b2): implicated via orthology, IEA based on CYP3A5 (Hsa)
- Cyp9c1 (Cytochrome P450 9c1): implicated via orthology, IEA based on CYP3A5 (Hsa)
- Cyp9f2 (Cytochrome P450 9f2): implicated via orthology, IEA based on CYP3A5 (Hsa)
- Cyp9f3 (Cytochrome P450 9f3): implicated via orthology, IEA based on CYP3A5 (Hsa)
- Cyp9h1 (Cytochrome P450 9h1): implicated via orthology, IEA based on CYP3A5 (Hsa)
- Gbeta13F (G protein beta subunit 13F): implicated via orthology, IEA based on GNB3 (Hsa)
- Gprk2 (G protein-coupled receptor kinase 2): implicated via orthology, IEA based on GRK4 (Hsa)
- htl (heartless): marker via orthology, IEA based on Fgfr2 (Rno)
- hts (hu li tai shao): implicated via orthology, IEA based on ADD1 (Hsa)
- Ncc69 (sodium chloride cotransporter 69): implicated via orthology, IEA based on SLC12A3 (Hsa)
- Nep3 (Neprilysin 3): implicated via orthology, IEA based on ECE1 (Hsa)
- Nepl12 (Neprilysin-like 12): implicated via orthology, IEA based on ECE1 (Hsa)
- Nepl14 (Neprilysin-like 14): implicated via orthology, IEA based on ECE1 (Hsa)
- Nepl5 (Neprilysin-like 5): implicated via orthology, IEA based on ECE1 (Hsa)
- Nepl7 (Neprilysin-like 7): implicated via orthology, IEA based on ECE1 (Hsa)
- NKCC (sodium potassium chloride cotransporter): implicated via orthology, IEA based on SLC12A3 (Hsa)
- Nos (Nitric oxide synthase): implicated via orthology, IEA based on NOS2 (Hsa), NOS3 (Hsa), Nos3 (Mmu)
- nrv1 (nervana 1): implicated via orthology, IEA based on ATP1B1 (Hsa)
- nrv2 (nervana 2): implicated via orthology, IEA based on ATP1B1 (Hsa)
- nrv3 (nervana 3): implicated via orthology, IEA based on ATP1B1 (Hsa)
- pnr (pannier): implicated via orthology, IEA based on Gata5 (Mmu)
- Ptp61F (Protein tyrosine phosphatase 61F): implicated via orthology, IEA based on PTPN1 (Hsa)
- Sbf (SET domain binding factor): implicated via orthology, IEA based on Sbf1 (Rno)
- SERCA (Sarco/endoplasmic reticulum Ca(2+)-ATPase): implicated via orthology, IEA based on ATP2A2 (Hsa)

Disease: essential hypertension
A hypertension with no known cause. It is the most common type of hypertension.
Identifier: DOID:10825
Synonyms: EHT; idiopathic hypertension; primary hypertension
Parent terms: is a hypertension
